RU-24969
Homo sapiens, DSigDB

Evidence: PubChem bioassay activity

Targets (11):
- CYP1A2 (cytochrome P450 family 1 subfamily A member 2)
- CYP3A4 (cytochrome P450 family 3 subfamily A member 4): Potency 1.2589 uM
- HTR1A (5-hydroxytryptamine receptor 1A)
- HTR1B (5-hydroxytryptamine receptor 1B)
- HTR1D (5-hydroxytryptamine receptor 1D)
- HTR2A (5-hydroxytryptamine receptor 2A)
- HTR2B (5-hydroxytryptamine receptor 2B)
- HTR2C (5-hydroxytryptamine receptor 2C)
- HTR5A (5-hydroxytryptamine receptor 5A)
- HTR6 (5-hydroxytryptamine receptor 6)
- USP1 (ubiquitin specific peptidase 1): Potency 44.6684 uM; Potency 52.6732 uM
